# Roundabout signaling pathway

Organism: Gallus gallus
Source: Gene Ontology annotations
Aspect: biological process
Evidence codes: IEA electronic annotation

The series of molecular signals initiated by a SLIT protein binding to a Roundabout (ROBO) family receptor on the surface of a target cell, and ending with the regulation of a downstream cellular process, e.g. transcription.

Genes annotated directly: involved in, IEA (4):
MYO9B, ROBO1, SLIT2, SLIT3

Identifier: GO:0035385
Synonyms: ROBO signaling pathway; ROBO/SLIT signaling pathway; Roundabout signalling pathway
Parent terms: is a cell surface receptor signaling pathway
